Disease: Susceptibility to infection due to TYK2 deficiency
Species: Homo sapiens
Database: Orphanet rare diseases and associated genes
Description: A rare primary immunodeficiency characterized by increased susceptibility to intracellular bacterial and viral infection, with or without increased serum IgE. Clinical manifestations are highly variable, depending on the infection type and location, and can include recurrent otitis, sinusitis, pulmonary and cutaneous infections, meningitis and internal abscesses.
Identifier: ORPHA:331226
Parent terms: is a Autosomal recessive mendelian susceptibility to mycobacterial diseases due to a partial deficiency

Associated genes (1):
- TYK2 (tyrosine kinase 2): disease-causing germline mutation(s) (loss of function), PMID:17088085 PMID:17521577
